GO term: histone pre-mRNA stem-loop binding
Species: Xenopus tropicalis
Database: Gene Ontology annotations
Description: Binding to a conserved stem-loop structure found in histone pre-mRNAs.
Identifier: GO:0071207
Parent terms: is a pre-mRNA binding
Aspect: molecular function
Evidence codes: IBA biological aspect of ancestor

Genes annotated directly (2):
- LOC100487104: enables, IBA
- slbp (stem-loop histone mRNA binding protein): enables, IBA
